# Breast_Rodningen08_355genes_risk

Organism: Homo sapiens
Source: GeneSigDB
Tissue: Breast
Study organism: Human
Platform: Custom cDNA Array
Source paper: PMID 17963910, SuppTable11

Supplementary data  Table 1. List of genes differentially expressed between low risk-patients and high risk-patients. Fold change (>1.5-fold) describes expression level in high risk-patients relative to low risk-patients. Only known genes are included. Clone ID 785744 maps to two different Unigene clusters 

Genes (230):
ABCB4, ABCC3, ACAD11, ACE, ADHFE1, AEBP1, ALDH3B1, ALG3, ALPI, ANGPTL2, ANKH, ANXA7, ARID5B, ARNT, ARSA, ARSD, ASGR1, ATP10A, ATP8A1, ATP9A, BPI, BUB1, C1QB, C1R, C1RL,
C1S, CAMLG, CASP1, CASP10, CAT, CAVIN3, CCDC47, CCN5, CCNA2, CCND2, CDC6, CDCA5, CDK6, CDON, CGRRF1, CLU, CNTN1, COL1A2, COL5A1, COMT, COTL1, CRYAB, CSNK1A1, CXCL1, CXCL12,
CXCL8, DAB2, DAD1, DCBLD2, DEGS1, DEPDC7, DIP2C, DMPK, DNMBP, DNMT1, EGFR, EMILIN3, EMP2, EPB41L1, EXT2, EZH2, F10, FABP3, FARP2, FAT4, FBLN1, FBLN2, FBN1, FCGRT, FEZ1,
FGF7, FGFR1, FHL1, FRAS1, GABRE, GAS1, GLI3, GNPAT, GPNMB, GPR176, GREM1, GREM2, GRIN2A, GSN, GSTA2, GSTA3, GSTM5, HAL, HIC2, HOXA10, HS3ST3B1, HSD3B7, IGFBP5, IL1R1, IQCK,
IRX3, ISLR, ITM2C, JUNB, KAT6B, KIF1B, KITLG, KLF12, KRR1, LAMA2, LAMB1, LATS2, LGMN, LMO7, LPIN1, LRIG3, LRRFIP2, LUM, LYNX1, MAD2L1, MAFB, MALAT1, MAP3K8, MAPK7, MATN2,
MEG3, MFAP4, MFGE8, MGAT3, MNT, MSC, MT1F, MT1G, MT1H, MT1M, MT1X, MTHFD2, MXD4, MXRA5, NET1, NF1, NFIX, NFKB1, NNMT, NR4A3, NRN1, OLFML2B, P2RX4, PAPPA, PBX1,
PCDH18, PCDHB15, PDGFRA, PDHX, PGRMC1, PHYH, PIK3R1, PLAGL1, PLAUR, PLCD1, PLPP3, PLXNA3, POLR2J2, PPHLN1, PPM1D, PPP1R1A, PPP1R9B, PRDM2, PRKG1, PRR5, QPCT, RALBP1, RAP1B, RARB, RARG,
RECK, REST, RHOBTB3, RPL36, RUNX1, RUNX1T1, S100P, SASH1, SEMA3A, SERPINH1, SETBP1, SH2D2A, SHC3, SIRAL2, SIRPA, SLC1A3, SLC20A1, SLC22A9, SLC23A2, SLC27A1, SLC35D2, SLC43A2, SLC6A1, SLC9A5, SNTA1,
SNX27, SOD2, SOD3, SPRY4, SPRYD4, STARD5, STAT1, STAT5B, STAT6, STEAP2, SWAP70, SYT11, TCF7L2, TES, TESK1, THRA, TMSB10, TNFRSF18, TP53INP1, TRPA1, TYRO3, UGCG, UPF3A, VAMP5, VAV1,
VEGFB, XPNPEP2, ZBTB10, ZDHHC5, ZFP36L1
